Organism: Homo sapiens
Source: Enrichr library ARCHS4 TFs Coexp
Set type: genes whose expression correlates most with the named gene across public RNA-seq samples
Resource: http://amp.pharm.mssm.edu/archs4

Genes (299):
ABCA7, ABTB1, ACAP1, ACIN1, ADAM8, ADCY7, ADGRE5, AHSA2P, AKAP17A, AKAP8L, AKNA, ANAPC2, ANKRD13D, ANO9, AP1G2, AP4M1, ARAP1, ARHGAP27, ARHGAP30, ARHGAP4, ARHGAP45, ARHGAP9, ARHGEF18, ARRB2, ARRDC2,
ATF6B, ATG16L2, ATM, ATP2A3, ATXN2L, AXIN1, BAZ2A, BICDL1, BLK, BTG1, BTN2A1, BTN3A1, BTN3A3, C11orf21, CABIN1, CARD11, CARMIL2, CASP8, CCDC88B, CCDC88C, CCNL2, CD19, CD37, CD3E, CD5,
CD6, CD7, CDC42SE1, CDK10, CDK5RAP3, CEP250, CHD3, CHKB, CIITA, CIRBP, CLASRP, CLK3, CORO1A, CORO7, CRTC2, CSAD, CSK, CTB-133G6.1, CTD-2207O23.3, CTD-2575K13.6, CUL9, CYBC1, CYTH1, CYTIP, DCAF8,
DDX17, DEF6, DENND1C, DENND2D, DENND4B, DGKD, DIP2A, DNAH1, DNHD1, DNM2, DNPH1, DOCK8, DOK3, DPEP2, DPRXP4, EEIG1, EML3, ENGASE, ERN1, ETS1, EVL, EZH1, FAM193B, FAM53B, FAM78A,
FBRSL1, FCHO1, FCHSD1, FCMR, FCRL1, FGD3, FHIP2B, FMNL1, FNBP1, FNBP4, FRAT1, GAK, GIGYF1, GIMAP1, GMIP, GOLGA8A, GOLGA8B, GPSM3, GRK2, GVINP1, HCLS1, HDAC10, HDAC5, HDAC6, HDAC7,
HEXD, HLA-A, HLA-B, HLA-E, ICAM3, IKBKB, IKZF1, IKZF3, IL12RB1, IL16, IL4R, INO80E, INPP5D, INTS11, IRF3, IRF9, ITGAL, ITK, JAK3, JAML, JMJD7-PLA2G4B, KCNAB2, KDM2A, KDM4B, KHNYN,
KLF13, KLF2, KLHDC4, KMT2B, LENG8, LIMD2, LRCH4, LY6G5B, MAN2C1, MAP4K2, MAPK8IP3, MED13P1, MED15, MGRN1, MICAL1, MINK1, MLLT6, MOB3A, MYO1F, MYO1G, NADSYN1, NBEAL2, NLRC3, NLRC5, NLRP1,
NMNAT1, NOP53, NPEPL1, NPIPA1, NPIPB3, NSUN5P1, NUP210, OGT, OSBPL7, PACS1, PARP15, PARVG, PBX2, PBXIP1, PCED1A, PCSK7, PGGHG, PIK3CD, PILRB, PITPNM1, PLA2G6, PLCB2, PLCG1, PLEKHM1P1, PRKD2,
PSD4, PSTPIP1, PTK2B, PTPN6, PTPRC, R3HDM4, RASA3, RASAL3, RASGRP1, RASGRP2, RASSF5, RBL2, RCSD1, RGL2, RGS14, RHOT2, RIPOR2, RNF166, RNF44, RNPEPL1, RP11-1094M14.8, RP11-564A8.8, RP11-686D22.10, RSRP1, SAP25,
SASH3, SCIMP, SEC31B, SEMA4D, SEPTIN9, SETD1B, SF1, SFI1, SGSM2, SH2B1, SIN3B, SIPA1, SLC12A9, SLC35E2B, SMAP2, SNRNP70, SP140L, SPOCK2, SRRM2, SRSF5, STAT5B, STAT6, STK10, STK4, STX16,
STX16-NPEPL1, SUN2, SYMPK, SYTL1, SYVN1, TAF1C, TBC1D10C, TCF7, TCIRG1, TECPR1, TEP1, TEPSIN, TLE5, TMC6, TMC8, TMEM175, TMEM259, TMEM63A, TNFRSF14, TNK2, TRABD, TRABD2A, TRAF3IP3, TRAPPC14, TRBV13,
TTLL3, TUBGCP6, TXNIP, TYK2, UBA7, ULK1, UNC13D, USP20, WAS, WASH2P, WASH5P, WASH6P, WASH7P, WIPF1, XXBAC-BCX105G6.12, YPEL3, ZAP70, ZMIZ2, ZNF200, ZNF276, ZNF316, ZNF384, ZNF692, ZNF862

Gene set: ANKZF1 human tf ARCHS4 coexpression
